positive regulation of sister chromatid cohesion
Saccharomyces cerevisiae S288C, Gene Ontology annotations

Any process that activates or increases the frequency, rate or extent of sister chromatid cohesion.

Identifier: GO:0045876
Synonyms: up regulation of sister chromatid cohesion; up-regulation of sister chromatid cohesion; upregulation of sister chromatid cohesion
Parent terms: is a regulation of sister chromatid cohesion; is a positive regulation of cell cycle process; is a positive regulation of chromosome organization
Regulates: positively regulates sister chromatid cohesion
Child terms with annotated genes: positive regulation of maintenance of sister chromatid cohesion (2)
Aspect: biological process
Evidence codes: IMP mutant phenotype

Genes annotated directly (1):
- SPO13 (Spo13p): involved in, IMP PMID:12101125

Further genes annotated to more specific terms (2):
NDJ1, SGO1
